# orotidine-5'-phosphate decarboxylase activity

Organism: Escherichia coli K-12
Source: Gene Ontology annotations
Aspect: molecular function
Evidence codes: IBA biological aspect of ancestor; IDA direct assay; IEA electronic annotation

Catalysis of the reaction: H+ + orotidine 5'-phosphate = CO2 + UMP.

Genes annotated directly (3):
- sgbH (3-keto-L-gulonate-6-phosphate decarboxylase SgbH): enables, IEA
- ulaD (3-keto-L-gulonate-6-phosphate decarboxylase UlaD): enables, IEA
- pyrF (orotidine-5'-phosphate decarboxylase): enables, IDA PMID:6355062; IEA; IBA

Identifier: GO:0004590
Parent terms: is a carboxy-lyase activity
